Disease: Fanconi renotubular syndrome 1
Species: Homo sapiens
Database: GenCC gene-disease validity submissions
Identifier: MONDO:0024525

Genes (1):
- GATM (glycine amidinotransferase): moderate (autosomal dominant, Ambry Genetics); strong (autosomal dominant, PanelApp Australia) PMID:12468279 PMID:20682460; moderate (autosomal dominant, ClinGen) PMID:29654216 PMID:36148635; moderate (autosomal dominant, Natera)
